Transcription factor: E2F5 (E2F transcription factor 5)
Species: Homo sapiens
Database: ChEA3 tissue library, lymphatic
Content: genes co-expressed with the factor in samples of this tissue

Co-expressed genes (300):
ELL3, TCF3, DERL3, ARHGAP44, CD22, MIOS, CYB561A3, RUBCNL, SYK, CD79A, FCRLA, FCRL5, HLA-DMB, IFNLR1, IRAG2, BTNL2, WNT10A, TFEB, ZSCAN29, CD19, PPFIBP2, FCRL2, GGA2, TFAP4, CLEC17A,
CD79B, RASGRF1, POU2F2, RALGPS2, ARHGEF2, FCGR2B, PARP6, CARMIL3, TLR10, FCRL3, RPL34P17, MBD2, FCRL1, HLA-DRA, CLASRP, POU2AF1, STAT6, CCDC154, BTK, PPP6R1, PDE6B, PLXNA3, ATP2A3, CD180, MYF6,
SEL1L3, PAN2, MS4A1, ANKRD13A, MYBPC2, BCAS4, PARP1, BLNK, STRBP, TSPAN33, CNOT3, PLEKHA2, ZNF135, VDAC1P9, HIVEP3, TMEM255A, ZNF439, INTS8, UPF2, ZNF239, ACP5, KLF8, DBF4B, NFX1, TNNI1,
MTMR14, SPIB, CD72, GM2A, HLA-DOA, CATSPER2, VANGL2, SP140, ACTN2, CHD4, BEND4, SLC7A7, USP6NL, SNX29P1, DEPDC5, SNX29P2, KDM1B, GRB2, VAV1, PTCD3, CECR2, HLA-DOB, SIPA1L3, TMEM131, TERF2,
QSOX2, SAFB, ZNF860, ADAMDEC1, TMEM131L, RPL39P36, PXK, MAPKAPK5, ADCK2, NRIP2, TTC24, ZNF202, TFAP2E, CARMIL2, DAZAP1, MEF2B, HPS4, RP11-330H6.5, HLA-DMA, FBH1, ILDR1, NUP88, NGLY1, RECQL5, CNTRL,
LRRC56, DHTKD1, TONSL, INPPL1, RP11-972P1.8, RP11-296A16.1, VAV2, TMEM268, RAB30, ST6GAL1, HLA-DRB1, TRAF4, RP11-242D8.2, BANK1, CTD-2509G16.3, CCDC69, GOLGA2P5, POLM, TRMT2B, PDE7A, SYVN1, GEN1, ZFP37, ZNF875, ZNF107,
PTPRO, BLK, KCNH8, HERPUD1, RUNDC1, IGHM, PDCD7, OSBPL11, AGGF1P2, PAX5, CCDC18, RBM26, VASP, SGSM3, P2RX5, IGKV2OR2-2, LRCH3, PIF1, RASGRP2, PPP1R21, CD40, CTD-2547E10.5, RP11-368J21.4, CLECL1, RP11-640N20.1,
FBXO41, CERS4, TUT4, CCDC117, TOP6BL, FBXO10, PRKCD, CDK14, DYRK4, MOB1A, TRIM9, IRF4, RP11-379K17.5, CARD11, ZNF594, TNFRSF13C, PARP15, NUP210, RPL28, BNIP3P11, XKRX, SPI1, RBMXL2, RBM19, RBM39,
PATZ1, ANGPTL6, ZGRF1, TIMELESS, FCMR, SSRP1, KATNAL2, DTX1, USP11, MCF2, ANKZF1, CAMK2D, SNAPC4, RP11-404F10.5, SUMO2P19, RABEP1, ICOSLG, DUS2, ZNF780B, PABPN1L, ADD2, LOC102724594, GRIPAP1, IKZF3, EFHB,
BCL7A, NIBAN3, MBD4, MARCHF1, ANP32B, AMN1, ZNF136, BTN1A1, ZCWPW1, CD83, RHOH, CD37, IGKV2-23, MILR1, MCOLN2, HLA-DRB9, GRIP1, CXXC5, EHMT1, ARPC4-TTLL3, ACIN1, TRIM63, SLC15A3, KDM4B, PHF6,
TSLIG2, MYL2, RUFY1, FANCA, CPNE5, KHDC4, TBC1D27P, TRA2A, PPP1R3F, FUBP1, PLEKHF2, NUGGC, PTOV1, CYFIP2, FCHSD2, TACC3, ATP13A1, RABEP2, CTD-2369P2.10, CBFB, TJAP1, NAPSB, RPS16, IGLJ5, RFTN1,
RP11-927P21.8, AC069257.6, DBH, SNAPC3, ILKAP, ZNF395, PAXIP1, IFT27, FUS, RP11-564A8.8, HLA-DQA1, LAPTM5, FAM81A, LDB1, ESR2, TNNT2, BCL11A, AFF2, GRAPL, FANCD2, CSK, RAD17, EIF2D, MYBL2, KCNC3
